# Trochlear dysplasia

Organism: Homo sapiens
Source: Enrichr library Rare Diseases AutoRIF ARCHS4 Predictions
Set type: genes associated with a disease
Resource: https://amp.pharm.mssm.edu/geneshot/

Genes (200):
DDX54, HNRNPUL1, CCAR2, TAOK2, HUWE1, SRCAP, EIF4G1, ILF3, DVL1, MTOR, PABPC4, TKT, SBF1, SMG1, HIRA, ETF1, THOP1, POLD1, AKT2, TCF20, RANGAP1, ZNF598, EP400, DAZAP1, ATAD3A,
VARS1, KDM2A, UBR4, GCN1, NUP210, ANKRD52, IPO4, ATXN2L, PPP6R1, NUP205, SYMPK, PRRC2A, CNOT1, TAF15, SART1, SNRNP200, ENTR1, ALYREF, SP1, IRF2BP1, SF1, SF3A2, WNK1, NDOR1, NACC1,
SUPT6H, ZNF865, NCOR2, PSMD3, SCRIB, EIF3B, NCAPD3, HNRNPU, HCFC1, MEPCE, CMTR1, PRPF19, CAD, IRAK1, MYH9, EIF4B, SENP3, MAZ, HTT, STIP1, NUFIP2, NUMA1, IGF2R, HNRNPL, UBE3C,
EEF2, NUP188, NELFB, WDR5, WDR81, RCC2, GATAD2A, SMG5, CNOT3, SCAF1, SEPTIN9, RNF40, PKD1P1, LRPPRC, IPO7, POLRMT, FBXL19, LARP1, CSNK1G2, NOP9, POLR2A, TLN1, UBE2M, GAK, MCM4,
RNF213, DNM2, ANAPC1, STRN4, USP24, RAVER1, E2F1, MOGS, HDGF, PRKDC, FBRS, NSD1, ANAPC2, DHX37, FLII, UPF1, DDX11, UGGT1, DCAF15, BRD2, PRR12, CHERP, NEURL4, NPLOC4, ITPR3,
CARM1, PTBP1, SMPD4, ZDHHC5, ERF, KDM5C, SMARCD2, RNF169, PHRF1, TRIP12, MDN1, LRRC59, CLUH, SEC16A, TRRAP, PIP5K1A, USP19, FAM120A, SLC4A2, SLC26A7, INTS1, DIDO1, CAPN15, YBX1, RPTOR,
ACIN1, LONP1, PRKCSH, LMNB1, TRIM28, NUP153, UBTF, PES1, MTA1, KMT2B, U2AF2, DUS1L, SRRT, BLTP2, KHSRP, HMGXB3, TRAPPC10, KPNB1, NUP98, RP11-958N24.1, GTF3C1, ECPAS, PRPF8, CERS2, MCM3AP,
REXO1, CLASRP, ZNF282, NSUN2, AKT1, PIEZO1, POM121, SETD1A, XAB2, CHD4, BAG6, SSRP1, DIAPH1, NOC2L, INCENP, KDM3B, SRRM2, URB1, LMNB2, PCNX3, GANAB, MYBBP1A, MCM2, NOP14, INPPL1
